PDHA2 (Homo sapiens): relations recorded in curated interaction databases

PDHA2 interacts with ADSL (BioGRID) [PMID 27684187]; APBA3 (IntAct/BioGRID) [PMID 28514442, 33961781]; C1orf54 (BioGRID) [PMID 33961781]; CAND1 (IntAct/BioGRID) [PMID 21145461]; COPS5 (IntAct/BioGRID) [PMID 21145461]; CUL3 (IntAct/BioGRID) [PMID 21145461]; DLAT (BioGRID) [PMID 22939629]; DUSP21 (BioGRID) [PMID 27432908]; HNRNPU (BioGRID) [PMID 22939629]; HSCB (IntAct/BioGRID) [PMID 28380382]; KIF14 (BioGRID) [PMID 31586073]; MAP1B (BioGRID) [PMID 35777956]; MEOX2 (BioGRID) [PMID 32296183]; METTL14 (BioGRID) [PMID 36597993]; MSMO1 (BioGRID) [PMID 22939629]; MYC (IntAct) [PMID 21150319]; PATE1 (BioGRID) [PMID 33961781]; PDHB (BioGRID/HPRD) [PMID 7864652, 26344197]; PDK3 (IntAct/BioGRID) [PMID 28514442, 33961781]; RECQL4 (BioGRID) [PMID 29229926]; SDHB (BioGRID) [PMID 26344197].
PDHA2 is affected by (R)-lipoate (IntAct) [PMID 14681455, 16436377, 19081061, 19240034, 24534072, 29608861]; FAD (IntAct) [PMID 14681455, 16436377, 19081061, 19240034, 24534072, 29608861]; thiamine(1+) diphosphate(3-) (IntAct) [PMID 14681455, 16436377, 19081061, 19240034, 24534072, 29608861].
PDHA2 is in a complex with DLAT (IntAct) [PMID 14681455, 16436377, 19081061, 19240034, 24534072, 29608861]; DLD (IntAct) [PMID 14681455, 16436377, 19081061, 19240034, 24534072, 29608861]; PDHB (IntAct) [PMID 14681455, 16436377, 19081061, 19240034, 24534072, 29608861]; PDHX (IntAct) [PMID 14681455, 16436377, 19081061, 19240034, 24534072, 29608861].